Organism: Mus musculus
Source: singleCellBase
Tissue: Kidney

Markers, PMID 29622724 (2):
- C1qa (complement component 1, q subcomponent, alpha polypeptide)
- C1qb (complement component 1, q subcomponent, beta polypeptide)

Markers, PMID 30948627 (5):
- Ccr2 (C-C motif chemokine receptor 2)
- Cebpb (CCAAT/enhancer binding protein beta)
- Itgam (integrin alpha M)
- Lyz2 (lysozyme 2)
- Plac8 (placenta-specific 8)

Markers, PMID 30948627 (5):
- Ccr2 (C-C motif chemokine receptor 2)
- Cebpb (CCAAT/enhancer binding protein beta)
- Itgam (integrin alpha M)
- Lyz2 (lysozyme 2)
- Plac8 (placenta-specific 8)

Markers, PMID 32051345 (8):
- Apoe (apolipoprotein E)
- Ctsb (cathepsin B)
- Cx3cr1 (C-X3-C motif chemokine receptor 1)
- Fcgr3 (Fc receptor, IgG, low affinity III)
- Lamp1 (lysosomal-associated membrane protein 1)
- Lyz1 (lysozyme 1)
- Lyz2 (lysozyme 2)
- Trem2 (triggering receptor expressed on myeloid cells 2)

Markers, PMID 32938648 (3):
- Adgre1 (adhesion G protein-coupled receptor E1)
- Fyb1 (FYN binding protein 1)
- Ptprc (protein tyrosine phosphatase receptor type C)

Markers, PMID 31689386 (1):
C1qc

Markers, PMID 32938648 (4):
Ptprc, Mertk, Stab1, Adgre1

Markers, PMID 32970632 (3):
- C1ga
- Apoe (apolipoprotein E)
- Axl (AXL receptor tyrosine kinase)

Markers, PMID 32970632 (1):
- Arf1 (ARF GTPase 1)

Markers, PMID 32571916 (1):
Itgam

Markers, PMID 32673289 (3):
- Hdac9 (histone deacetylase 9)
- Spi1 (Spi-1 proto-oncogene)
- St18 (suppression of tumorigenicity 18)

Markers, PMID 30948627 (3):
- Adgre1 (adhesion G protein-coupled receptor E1)
- C1qc (complement component 1, q subcomponent, C chain)
- Fcgr1 (Fc receptor, IgG, high affinity I)

Markers, PMID 32051345 (5):
- Cd14 (CD14 antigen)
- Fcgr4 (Fc receptor, IgG, low affinity IV)
- Csf1r (colony stimulating factor 1 receptor)
- Cst3 (cystatin C)
- Cd68 (CD68 antigen)

Cell type: Macrophages, Kidney
Subtypes: Infiltrating macrophages; Inflammatory macrophages; M1 macrophages; M2-like macrophages; Macro-1; Macro-2; Resident macrophage; Resident macrophages
Papers: Single-cell transcriptomics of the Mouse kidney reveals potential cellular targets of kidney disease | Single-Cell RNA Sequencing Identifies Candidate Renal Resident Macrophage Gene Expression Signatures across Species | Immune cell landscaping reveals a protective role for regulatory T cells during kidney injury and fibrosis | Only Hyperuricemia with Crystalluria, but not Asymptomatic Hyperuricemia, Drives Progression of Chronic Kidney Disease | Single-Cell Profiling Reveals Sex, Lineage, and Regional Diversity in the Mouse Kidney
